# internal gill bud

Organism: Danio rerio
Source: ZFIN single-gene phenotypes, by affected structure or process
Aspect: zebrafish anatomy

Portion of tissue that develops into a gill.

Genes whose perturbation gives this phenotype (1):
- gata3 (GATA binding protein 3): (decreased length) gata3<b1075/b1075> (WIK) ZDB-PUB-130708-31; (decreased amount) gata3<b1075/b1075> (WIK) ZDB-PUB-130708-31; (decreased amount) gata3<b1075/b1075> (EKW) ZDB-PUB-130708-31; 1 more

Identifier: ZFA:0001107
Synonyms: internal gill buds
Parent terms: is a anatomical entity; is a portion of tissue; part of pharynx
